Organism: Homo sapiens
Source: Gene Ontology annotations
Aspect: biological process
Evidence codes: IDA direct assay; IEA electronic annotation

Genes annotated directly (3):
- NOS3 (nitric oxide synthase 3): involved in, IEA
- THBS1 (thrombospondin 1): acts upstream of or within, IDA PMID:16150726 | involved in, IDA PMID:19004835
- VEGFA (vascular endothelial growth factor A): acts upstream of or within, IDA PMID:16150726

GO term: negative regulation of nitric oxide-cGMP mediated signal transduction
Any process that decreases the rate, frequency or extent of nitric oxide-cGMP mediated signal transduction.
Identifier: GO:0141151
Parent terms: is a regulation of nitric oxide-cGMP mediated signal transduction; is a negative regulation of intracellular signal transduction
Regulates: negatively regulates nitric oxide-cGMP-mediated signaling
